# BIOCARTA_CD40_PATHWAY

Organism: Mus musculus
Source: MSigDB 2026.2.Mm, BioCarta pathways

CD40L Signaling Pathway. The CD40 receptor was first associated with expression in B cells and the role it plays through its ligand CD40L (CD154) in moderating T cell activation. Broader expression may indicate a broader role for CD40 and CD40L in immune function and disease states such as transplant rejection and HIV infection. Disruption of CD40 interaction with CD40L may prove therapeutic in the treatment of autoimmune disorders or heart disease and modulation of the interaction may in the future be exploited in cancer treatment. As a member of the TNF receptor family, CD40 relies on interaction with TRAF proteins to mediate an intracellular signal in response to CD40L binding. The pathway downstream of TRAFs activates the transcription factor NF-kappaB through a kinase pathway involving map kinases, NIK (NF-kappaB inducing kinase) and I-kappa B kinases. Some CD40 responses like regulation of immunoglobulin expression might be mediated by NF-kappaB transcriptional activation.

Members (14):
- Cd40lg (CD40 ligand)
- Rela (Rela proto-oncogene, NFKB subunit)
- Ikbkg (inhibitor of kappaB kinase gamma)
- Cd40 (CD40 antigen)
- Dusp1 (dual specificity phosphatase 1)
- Map3k14 (mitogen-activated protein kinase kinase kinase 14)
- Traf6 (TNF receptor-associated factor 6)
- Nfkb1 (nuclear factor of kappa light polypeptide gene enhancer in B cells 1, p105)
- Traf3 (TNF receptor-associated factor 3)
- Tnfaip3 (tumor necrosis factor, alpha-induced protein 3)
- Chuk (conserved helix-loop-helix ubiquitous kinase)
- Map3k1 (mitogen-activated protein kinase kinase kinase 1)
- Nfkbia (nuclear factor of kappa light polypeptide gene enhancer in B cells inhibitor, alpha)
- Ikbkb (inhibitor of kappaB kinase beta)
